Organism: Homo sapiens
Source: DSigDB
Evidence: Therapeutic Target Database

Inhibitor (5):
ADRA2A ADRA2B ADRA2C SLC6A2 SLC6A4

Compound: CHEMBL90997
